Organism: Homo sapiens
Source: Rat Genome Database disease ontology annotations
Evidence codes: IAGP association of genotype and phenotype

Genes annotated directly (1):
- TRPV4 (transient receptor potential cation channel subfamily V member 4): IAGP from ClinVar; IAGP from OMIM; IAGP from ClinVar PMID:15668982; 8 more

Disease: scapuloperoneal spinal muscular atrophy
A motor neuron disease characterized by progressive scapuloperoneal atrophy and weakness, laryngeal palsy, congenital absence of muscles and in some cases developmental abnormalities of the bones that has material basis in heterozygous mutation in the TRPV4 gene on chromosome 12q24.11.
Identifier: DOID:0111552
Synonyms: neurogenic scapuloperoneal amyotrophy, New England type; scapuloperoneal form of spinal muscular atrophy; scapuloperoneal neuronopathy; spinal muscular atrophy, scapuloperoneal form; SPSMA
Parent terms: is a autosomal dominant disease; is a spinal muscular atrophy
